Organism: Bos taurus
Source: Gene Ontology annotations
Aspect: biological process
Evidence codes: IBA biological aspect of ancestor; IEA electronic annotation; ISS sequence or structural similarity

Genes annotated directly (9):
- ALKBH8: involved in, ISS; IBA; IEA
- BCDIN3D (BCDIN3 domain containing RNA methyltransferase): involved in, ISS
- METTL2A: involved in, IEA; ISS
- TRDMT1: involved in, ISS
- TRMT10A: involved in, ISS
- TRMT13: involved in, IEA; IBA
- TRMT44: involved in, IBA; IEA
- TRMT61A: involved in, IEA; IBA
- TRMT61B: involved in, IEA; IBA

Genes annotated directly: involved in, IEA (6):
FTSJ1, METTL6, NSUN2, TARBP1, TRMT5, TRMT6

Genes annotated directly: involved in, IBA (8):
- TRMT9B
- TYW3 (tRNA-yW synthesizing protein 3 homolog)
- THUMPD2 (THUMP domain containing 2)
- GTPBP3 (GTP binding protein 3, mitochondrial)
- THUMPD3 (THUMP domain containing 3)
- METTL1
- TYW2
- WDR6 (WD repeat domain 6)

Further genes annotated to more specific terms (7):
- DALRD3 (DALR anticodon binding domain containing 3)
- HSD17B10 (hydroxysteroid 17-beta dehydrogenase 10)
- NSUN3 (NOP2/Sun RNA methyltransferase 3)
- SARS1 (seryl-tRNA synthetase 1)
- TRMT10B
- TRMT10C
- WDR4 (WD repeat domain 4)

GO term: tRNA methylation
The posttranscriptional addition of methyl groups to specific residues in a tRNA molecule.
Identifier: GO:0030488
Parent terms: is a RNA methylation; is a tRNA modification
Child terms with annotated genes: tRNA nucleoside ribose methylation (2); tRNA N1-guanine methylation (3); tRNA C5-cytosine methylation (1); mitochondrial tRNA methylation (3); tRNA (guanine-N7)-methylation (2); tRNA C3-cytosine methylation (2)
